Organism: Homo sapiens
Source: ChEA3 tissue library, fibroblast
Content: genes co-expressed with the factor in samples of this tissue

Co-expressed genes (300):
CFAP69, REXO1L1P, ATP10B, EYS, UNC80, CCDC125, PCDHA4, GADL1, RDH16, MYORG, ZC3H11D, FAM228B, RP11-153M7.3, C4BPB, RP11-536C10.3, PGM5P2, ERVW-1, HTN1, AL023806.1, MYLK3, B4GALNT2, FSIP2, TIGD1, ADAMTSL3, PARP15,
TPH2, INTU, AKR1B15, KLRD1, RP11-307A17.2, REL, XKR9, L2HGDH, KCNB1, ACOT11, IYD, TMEM212, NOPCHAP1, TMEM182, FRK, DPY19L2P2, TCAF2, SLFN12L, FBXO15, COL28A1, AC008072.1, CCDC122, STK33, GNRHR2, ARHGAP15,
KYNU, HERC2P5, HERC2P8, GLIPR1L2, CYP3A5, LDHAL6CP, HLA-DQA1, RP11-10O17.1, HTRA4, GSG1, IGFL4, ACSM2A, LINC02898, ASB3, GYG2P1, SCART1, C4orf36, SPATA6L, STARD8, TRAPPC3L, OPHN1, POU2AF1, SERPINA10, FCRL5, PDE6A,
ADAM32, ORC4, IKZF3, KIAA1328, TTC7B, EPPIN, RP11-484L7.2, ZNF670-ZNF695, FAM221A, ANKRD36BP2, FAM241A, SULT1B1, ODF2L, RP11-9J18.1, SLC14A2, MCF2L2, CTCFL, ANKLE1, WDPCP, ATP9B, FAM47E, ZSCAN30, CYSLTR1, MS4A4E, RASEF,
ASPA, RP5-1000K24.2, MTRFR, USP49, CCDC30, MAB21L3, AC073333.1, CCDC144A, ASTN2, RPS6KA5, SLC22A25, CHP2, EFHC1, HELB, MORC4, TBC1D32, INO80C, FTO, C15orf40, CYP46A1, C2orf81, RP11-308D16.2, KIR3DX1, METTL21A, CD163,
CFAP54, NTRK3, PRRG4, KPNA5, POTEC, SFT2D2, MIPOL1, EPB41L4A, TMEM45A, WDR72, TECRL, SPTLC3, RP1-274L7.4, ZNF793, NXNL2, CYB5R4, CLN5, RP1-76C18.1, SMAD2, RP11-192H23.4, CRYBB2P1, BLOC1S6, WHAMMP3, TBC1D8B, NAIP,
AP002962.1, AGO3, UGT2A1, ZNF506, KLF8, TCF23, NIBAN3, MBD5, PRLHR, SPN, SZT2, ZNF562, KLF2P4, CFAP107, CFLAR, TMC2, MED9, SACK1F, ADGRG2, DNM1P51, OR4A14P, TOGARAM2, LRRTM4, NCMAP, XRCC2,
NLRP12, NOS1, CEACAM22P, NEDD4, GOLGA2P5, TNFRSF9, TRIM73, AC017081.1, AC017081.3, CFAP221, RICTOR, TSLIG3C, HAPSTR1, RP11-74M13.4, DCDC1, HLA-L, RPS6KL1, BORCS8, ABCA13, CA5A, ALG11, RPAP2, ZNF519, MZB1, CECR7,
FAM227A, SLCO1A2, AC004813.1, CDKAL1, OR7E94P, CATSPERB, POU6F2, SIDT1, ZKSCAN3, FAM153B, SSBP2, ONECUT3, ZNF674, TCTN1, ZBTB25, OPRD1, HERC2P9, CPN2, ALPK1, PTPN7, CACNB4, BBS5, REDIC1, NPFFR1, CCDC88B,
TTC6, ETF1P2, WTIP, CAPS2, RP11-98J23.1, ZNF280D, ZNF169, SPDYE16, CFAP97D1, C12orf76, C3P1, GALR1, ZDHHC15, PKD1L2, CES3, AC009299.4, EFCAB3, ADGRF1, LRIG2, ZNF100, RNF125, CR1, CCDC169, CNKSR3, AC156455.2,
RP11-169L17.3, WHAMMP2, CDH8, ESR2, CCDC148, KLHL33, CTD-2311M21.2, FCAR, NOTCH4, TIAL1, RP11-402K9.1, GOSR1, ROCK1P1, RASSF6, DNAAF1, ZNF19, CACNG2, MGAT4C, MYO9A, HYDIN, ANXA13, VMP1, RP11-646I6.3, RP1L1, ADH4,
YWHAQP5, SPATA31D5P, ZNF587, MEFV, GGT6, STARD9, CFAP92, TESPA1, CHST5, PSPN, DNAH7, STRC, MDM4, USP17L7, SRGAP1, UNC13C, TMEM192, RP11-848G14.5, FOXD4L5, SLC60A2, OTUD7B, ERCC4, ANKRD20A19P, UGT8, GRIN2B

Transcription factor: ZNF471 (zinc finger protein 471)
